Organism: Mus musculus
Source: Alliance of Genome Resources disease annotations
Evidence codes: TAS traceable author statement

Associated genes (1):
- Cacna1a (calcium channel, voltage-dependent, P/Q type, alpha 1A subunit): implicated, TAS (Cacna1a<tg>) PMID:572084

Further genes annotated to more specific terms (15):
- Cacng2 (calcium channel, voltage-dependent, gamma subunit 2)
- Cacna1h (calcium channel, voltage-dependent, T type, alpha 1H subunit)
- Mmp9 (matrix metallopeptidase 9)
- Cacng3 (calcium channel, voltage-dependent, gamma subunit 3)
- Dgkd (diacylglycerol kinase, delta)
- Glud1 (glutamate dehydrogenase 1)
- Gabra1 (gamma-aminobutyric acid type A receptor subunit alpha 1)
- Slc2a1 (solute carrier family 2 (facilitated glucose transporter), member 1)
- Htr7 (5-hydroxytryptamine (serotonin) receptor 7)
- Hcn1 (hyperpolarization activated cyclic nucleotide gated potassium channel 1)
- Tbc1d24 (TBC1 domain family, member 24)
- Grik1 (glutamate receptor, ionotropic, kainate 1)
- Gabrb3 (GABRB3, gamma-aminobutyric acid type A receptor subunit beta 3)
- Lgi4 (leucine-rich repeat LGI family, member 4)
- Gabrg2 (gamma-aminobutyric acid type A receptor, subunit gamma 2)

Disease: childhood electroclinical syndrome
An electroclinical syndrome with onset in childhood between one and 12 years of age.
Identifier: DOID:0050704
Parent terms: is a absence epilepsy
Child terms with annotated genes: Lennox-Gastaut syndrome (2); childhood absence epilepsy (14); benign epilepsy with centrotemporal spikes (1)
